Gene set: MP_POLYPHALANGY
Species: Mus musculus
Database: MSigDB 2026.2.Mm, Mammalian Phenotype Ontology
Description: increased number of phalanges in any of the digits
Exact source: MP:0000413

Members (7):
- Cyp51 (cytochrome P450, family 51)
- Mks1 (MKS transition zone complex subunit 1)
- Zbtb16 (zinc finger and BTB domain containing 16)
- Wdr19 (WD repeat domain 19)
- Recql4 (RecQ protein-like 4)
- Gli3 (GLI-Kruppel family member GLI3)
- Rai1 (retinoic acid induced 1)
